Relations of Homo sapiens UTP6 in curated interaction databases, through Pathway Commons

UTP6 interacts with AATF (BioGRID) [PMID 31363146]; ABTB2 (BioGRID) [PMID 33961781]; ANLN (BioGRID) [PMID 31586073]; APOE (IntAct) [PMID 32814053]; AURKA (BioGRID) [PMID 32989298]; BCAR1 (BioGRID) [PMID 33001583]; BCL6 (IntAct/BioGRID) [PMID 16147992]; BIRC3 (BioGRID) [PMID 30948266]; CARTPT (BioGRID) [PMID 33961781]; CCDC85B (IntAct/BioGRID) [PMID 16189514]; CCT8L2 (BioGRID) [PMID 33961781]; CD6 (BioGRID) [PMID 33961781]; CDC123 (BioGRID) [PMID 33961781]; CDC5L (IntAct/BioGRID) [PMID 30021884]; CFTR (IntAct) [PMID 36012204]; CIT (BioGRID) [PMID 31586073]; COMT (IntAct) [PMID 32814053]; DLC1 (IntAct/BioGRID) [PMID 30021884]; DNAJB3 (BioGRID) [PMID 33961781]; EIF1AD (BioGRID) [PMID 33961781]; ESS2 (BioGRID) [PMID 34133714]; FOXL1 (IntAct/BioGRID) [PMID 25609649]; GBA1LP (BioGRID) [PMID 33961781]; GBP1 (IntAct/BioGRID) [PMID 28514442, 33961781]; GHRL (BioGRID) [PMID 33961781].
UTP6 interacts with GPBP1L1 (IntAct/BioGRID) [PMID 28514442, 33961781]; GPSM3 (BioGRID) [PMID 33961781]; GPX7 (IntAct/BioGRID) [PMID 28514442, 33961781]; GYPA (BioGRID) [PMID 33961781]; H2AP (BioGRID) [PMID 33961781]; HDAC11 (IntAct/BioGRID) [PMID 23752268]; HNRNPCL2 (BioGRID) [PMID 33961781]; HTT (IntAct) [PMID 32814053]; IFI16 (IntAct/BioGRID) [PMID 25665578, 25693804]; IL4R (IntAct/BioGRID) [PMID 28514442, 33961781]; KIF14 (BioGRID) [PMID 31586073]; KLF11 (IntAct) [PMID 32814053]; KXD1 (IntAct/BioGRID) [PMID 16189514]; LMBR1L (BioGRID) [PMID 31073040]; LRSAM1 (IntAct/BioGRID) [PMID 28514442]; MKI67 (IntAct/BioGRID) [PMID 26949251]; MTMR4 (BioGRID) [PMID 28675297]; MYC (BioGRID) [PMID 29467282]; NR2C2 (BioGRID) [PMID 30463901]; NR3C1 (BioGRID) [PMID 31182584]; NUPR1 (BioGRID) [PMID 32780723]; OBSL1 (BioGRID) [PMID 24711643]; PLA2G10 (IntAct/BioGRID) [PMID 28514442]; PLEKHA4 (BioGRID) [PMID 31091453]; PRC1 (BioGRID) [PMID 31586073].
UTP6 interacts with PTGES3 (BioGRID) [PMID 33961781]; QKI (BioGRID) [PMID 33961781, 34133714]; RHOJ (BioGRID) [PMID 31871319]; RHOXF2 (IntAct/BioGRID) [PMID 16189514]; RNF2 (BioGRID) [PMID 24457600]; RRP1B (IntAct) [PMID 20926688]; S100A6 (BioGRID) [PMID 33961781]; SCYL3 (BioGRID) [PMID 33961781]; SIRT7 (BioGRID) [PMID 22586326]; SNIP1 (BioGRID) [PMID 30404004]; SOX2 (BioGRID) [PMID 34732716]; STAU1 (BioGRID) [PMID 29395067]; TAF7L (IntAct/BioGRID) [PMID 28514442, 33961781]; TANK (IntAct/BioGRID) [PMID 30561431]; TFIP11 (BioGRID) [PMID 34133714]; TGM2 (IntAct) [PMID 32814053]; TIPARP (BioGRID) [PMID 35439318]; TNFRSF1A (IntAct/BioGRID) [PMID 28514442, 33961781]; TRAK1 (BioGRID) [PMID 34133714]; TRIM25 (BioGRID) [PMID 29117863]; TRIM28 (BioGRID) [PMID 29955894]; TRIM67 (BioGRID) [PMID 36215168]; TSNAXIP1 (BioGRID) [PMID 34133714]; TWF2 (BioGRID) [PMID 22939629]; UBAC1 (BioGRID) [PMID 22939629].
UTP6 interacts with UBXN6 (BioGRID) [PMID 33961781]; WDFY2 (IntAct/BioGRID) [PMID 26186194, 28514442, 33961781]; WDR36 (BioGRID) [PMID 22434888]; XPO1 (BioGRID) [PMID 26673895].
UTP6 is in a complex with PWP2 (IntAct) [PMID 14681455, 34516797, 35441050]; TBL3 (IntAct) [PMID 14681455, 34516797, 35441050]; UTP18 (IntAct) [PMID 14681455, 34516797, 35441050]; WDR3 (IntAct) [PMID 14681455, 34516797, 35441050]; WDR36 (IntAct) [PMID 14681455, 34516797, 35441050].